# TG(24:0/18:3(9Z,12Z,15Z)/20:3(5Z,8Z,11Z))

Organism: Homo sapiens
Source: Harmonizome dataset HMDB Metabolites of Enzymes
Set type: metabolite
Association: protein-metabolite associations by manual literature curation
Measurement: association by literature curation

Genes (34):
- APOA1 (apolipoprotein A1)
- APOA4 (apolipoprotein A4)
- APOA5 (apolipoprotein A5)
- APOB (apolipoprotein B)
- APOC3 (apolipoprotein C3)
- APOE (apolipoprotein E)
- CD36 (CD36 molecule (CD36 blood group))
- CEL (carboxyl ester lipase)
- CES1 (carboxylesterase 1)
- CETP (cholesteryl ester transfer protein)
- CPT1A (carnitine palmitoyltransferase 1A)
- CPT1B (carnitine palmitoyltransferase 1B)
- CPT2 (carnitine palmitoyltransferase 2)
- DGAT1 (diacylglycerol O-acyltransferase 1)
- DGAT2 (diacylglycerol O-acyltransferase 2)
- LIPA (lipase A, lysosomal acid type)
- LIPC (lipase C, hepatic type)
- LIPE (lipase E, hormone sensitive type)
- LIPF (lipase F, gastric type)
- LIPG (lipase G, endothelial type)
- LPL (lipoprotein lipase)
- MGLL (monoglyceride lipase)
- MOGAT1 (monoacylglycerol O-acyltransferase 1)
- MOGAT2 (monoacylglycerol O-acyltransferase 2)
- MOGAT3 (monoacylglycerol O-acyltransferase 3)
- MTTP (microsomal triglyceride transfer protein)
- P4HB (prolyl 4-hydroxylase subunit beta)
- PLB1 (phospholipase B1)
- PNLIP (pancreatic lipase)
- PNLIPRP1 (pancreatic lipase related protein 1)
- PNLIPRP2 (pancreatic lipase related protein 2 (gene/pseudogene))
- PNPLA3 (patatin like domain 3, 1-acylglycerol-3-phosphate O-acyltransferase)
- PNPLA4 (patatin like domain 4, phospholipase and triacylglycerol lipase)
- SLC27A1 (solute carrier family 27 member 1)

Link: http://www.hmdb.ca/metabolites/HMDB47563
